microRNA set: protein aggregate center assembly (GO:0140454)
Species: Mus musculus
Database: miEAA, GO Annotations indirect mature

microRNAs (1):
- mmu-miR-297a-5p
